increased cornea stroma thickness
Mus musculus, Mouse Genome Informatics, Mammalian Phenotype annotations of single-gene genotypes

increased width of the lamellated connective tissue layer of the cornea

Identifier: MP:0009742
Synonyms: increased corneal stroma thickness
Parent terms: is a abnormal cornea stroma morphology

Genes whose perturbation gives this phenotype (6):
- Gsdma3 (gasdermin A3): Gsdma3<Rim3>/Gsdma3<Rim3> PMID:9434940
- Pxdn (peroxidasin): Pxdn<mhdakta048>/Pxdn<mhdakta048> PMID:24895407
- Slc4a11 (solute carrier family 4, sodium bicarbonate transporter-like, member 11): Slc4a11<tm1Boet>/Slc4a11<tm1Boet> PMID:20185830
- Msx2 (msh homeobox 2): Msx2<tm1Rilm>/Msx2<tm1Rilm> PMID:22503753
- Tgfa (transforming growth factor alpha): Tgfa<wa1>/Tgfa<wa1> PMID:13358719
- Map3k1 (mitogen-activated protein kinase kinase kinase 1): Map3k1<tm1Yxia>/Map3k1<tm1Yxia> PMID:21862560
